Organism: Rattus norvegicus
Source: Rat Genome Database disease ontology annotations
Evidence codes: ISO sequence orthology

Genes annotated directly (1):
- Kmt5b (lysine methyltransferase 5B): ISO from ClinVar

Disease: Urachal Cyst
Cyst occurring in a persistent portion of the urachus, presenting as an extraperitoneal mass in the umbilical region. It is characterized by abdominal pain, and fever if infected. It may rupture, leading to peritonitis, or it may drain through the umbilicus.
Identifier: DOID:9008957
Synonyms: Umbilical Cyst; Umbilical Cysts; Urachal Cysts
Parent terms: is a Cysts
